GO term: cAMP transport
Species: Sus scrofa
Database: Gene Ontology annotations
Description: The directed movement of cyclic AMP (cAMP), into, out of or within a cell.
Identifier: GO:0070730
Synonyms: cyclic AMP transport
Parent terms: is a purine ribonucleotide transport; is a adenine nucleotide transport; is a cyclic nucleotide transport
Aspect: biological process
Evidence codes: IEA electronic annotation

Genes annotated directly (1):
- ABCC5 (ATP binding cassette subfamily C member 5): involved in, IEA
